Organism: Canis lupus familiaris
Source: Gene Ontology annotations
Aspect: biological process
Evidence codes: IBA biological aspect of ancestor; IEA electronic annotation

Genes annotated directly (1):
- SANBR (SANT and BTB domain regulator of CSR): involved in, IBA; IEA

Genes annotated directly: involved in, IEA (4):
- BATF (basic leucine zipper ATF-like transcription factor)
- CD40LG (CD40 ligand)
- EXOSC6 (exosome component 6)
- NFKBIZ (NFKB inhibitor zeta)

GO term: isotype switching
The switching of activated B cells from IgM biosynthesis to biosynthesis of other isotypes of immunoglobulin, accomplished through a recombination process involving an intrachromosomal deletion involving switch regions that reside 5' of each constant region gene segment in the immunoglobulin heavy chain locus.
Identifier: GO:0045190
Synonyms: class switch recombination; class switching; isotype switch recombination
Parent terms: is a somatic recombination of immunoglobulin genes involved in immune response; is a B cell activation involved in immune response
